Organism: Mus musculus
Source: Gene Ontology annotations
Aspect: biological process
Evidence codes: IMP mutant phenotype; ISO sequence orthology

Genes annotated directly (2):
- Dpys (dihydropyrimidinase): involved in, ISO
- Stpg4 (sperm tail PG rich repeat containing 4): acts upstream of or within, IMP PMID:23560077

Further genes annotated to more specific terms (16):
- Entpd7 (ectonucleoside triphosphate diphosphohydrolase 7)
- Dctpp1 (dCTP pyrophosphatase 1)
- Nt5m (5',3'-nucleotidase, mitochondrial)
- Nt5c (5',3'-nucleotidase, cytosolic)
- Entpd4 (ectonucleoside triphosphate diphosphohydrolase 4)
- Nt5c3 (5'-nucleotidase, cytosolic III)
- Entpd6 (ectonucleoside triphosphate diphosphohydrolase 6)
- Upb1 (ureidopropionase, beta)
- Dut (deoxyuridine triphosphatase)
- Upp2 (uridine phosphorylase 2)
- Entpd5 (ectonucleoside triphosphate diphosphohydrolase 5)
- Cda (cytidine deaminase)
- Aldh6a1 (aldehyde dehydrogenase family 6, subfamily A1)
- Upp1 (uridine phosphorylase 1)
- Tymp (thymidine phosphorylase)
- Dpyd (dihydropyrimidine dehydrogenase)

GO term: pyrimidine-containing compound catabolic process
The chemical reactions and pathways resulting in the breakdown of a pyrimidine-containing compound, i.e. any compound that contains pyrimidine or a formal derivative thereof.
Identifier: GO:0072529
Synonyms: pyrimidine and derivative catabolic process; pyrimidine-containing compound breakdown; pyrimidine-containing compound catabolism; pyrimidine-containing compound degradation
Parent terms: is a catabolic process; is a pyrimidine-containing compound metabolic process
Child terms with annotated genes: pyrimidine nucleobase catabolic process (3); pyrimidine nucleotide catabolic process (16); pyrimidine nucleoside catabolic process (5)
